# indium trichloride

Organism: Homo sapiens
Source: Harmonizome dataset CTD Gene-Chemical Interactions
Set type: chemical
Association: gene-chemical associations by manual literature curation
Measurement: association by literature curation

Genes (40):
ADK, AFP, AKR7A3, ALB, ALDOA, APOA1, APOE, C3, CFL1, CLIC6, CLTA, COMT, DSTN, EEF1A1, EEF2, EIF4E, ENO1, FGG, GAPDH, GARS1, HAAO, HSP90AA1, KHSRP, LDHB, NHERF1,
PA2G4, PDIA3, PGK1, PHGDH, PKM, PSMD4, PSME3, PZP, STIP1, TALDO1, TUBA1C, TUBB2B, UBE2K, UQCRC1, YARS1

Link: http://ctdbase.org/detail.go?type=chem&acc=C020758
